Resveratrol
Rattus norvegicus, miEAA, SM2miR mature

microRNAs (21):
- rno-miR-539-5p
- rno-miR-27b-3p
- rno-miR-667-3p
- rno-miR-25-3p
- rno-miR-27a-3p
- rno-miR-24-3p
- rno-miR-345-3p
- rno-miR-324-3p
- rno-miR-10a-5p
- rno-miR-31a-5p
- rno-miR-9a-5p
- rno-miR-181c-5p
- rno-miR-351-5p
- rno-miR-339-5p
- rno-miR-29c-3p
- rno-miR-214-3p
- rno-miR-760-5p
- rno-miR-450a-5p
- rno-miR-21-5p
- rno-miR-20b-5p
- rno-miR-101a-3p
